ethanolamine-phosphate cytidylyltransferase activity
Homo sapiens, Gene Ontology annotations

Catalysis of the reaction: CTP + ethanolamine phosphate = diphosphate + CDP-ethanolamine.

Identifier: GO:0004306
Synonyms: CTP:ethanolamine-phosphate cytidylyltransferase activity; phosphoethanolamine cytidylyltransferase activity
Parent terms: is a cytidylyltransferase activity
Aspect: molecular function
Evidence codes: IBA biological aspect of ancestor; IEA electronic annotation; IMP mutant phenotype; TAS traceable author statement

Genes annotated directly (1):
- PCYT2 (phosphate cytidylyltransferase 2, ethanolamine): enables, IMP PMID:31637422; TAS PMID:9083101; IEA; IBA
